Relations of Homo sapiens PDE7A in MSigDB transcription factor motif sets, through Pathway Commons

PDE7A has its expression controlled by CREB1; E4F1; FOXD1; FOXF2; FOXJ2; FOXO3; FOXO4; LEF1; MECOM; MTF1; MYOD1; NRF1; PAX4; PITX2; REPIN1; SOX9; SREBF1; VSX1; ZEB1.